# Breast_Grinchuk10_11genes_KolmogorovSmirnovTestStockholm

Organism: Homo sapiens
Source: GeneSigDB
Tissue: Breast
Study organism: Human
Platform: Affymetrix human genome U133 (HG-U133A and HG-133B)
Source paper: PMID 20158880, ST-a1

Supplementary Table S1a. P values of Kolmogorov-Smirnov test of Normality in the Stockholm cohort for 5 genes in SFGM group (SFGM matrix) and 6 \neighbouring\" genes (NM - \"neighbours\" matrix)."

Genes (10):
VTN, SARM1, FOXN1, IFT20, VMA12, AC002094.1, TMEM97, POLDIP2, SLC13A2, TNFAIP1
